Organism: Homo sapiens
Source: Rat Genome Database disease ontology annotations
Evidence codes: EXP inferred from experiment

Genes annotated directly (4):
- ALK (ALK receptor tyrosine kinase): EXP from CTD PMID:22215853
- CCL2 (C-C motif chemokine ligand 2): EXP from CTD PMID:32512068
- CTSB (cathepsin B): EXP from CTD PMID:32512068
- CXCL8 (C-X-C motif chemokine ligand 8): EXP from CTD PMID:32512068

Disease: Inflammatory Breast Neoplasms
Metastatic breast cancer characterized by EDEMA and ERYTHEMA of the affected breast due to LYMPHATIC METASTASIS and eventual obstruction of LYMPHATIC VESSELS by the cancer cells.
Identifier: DOID:9006684
Synonyms: inflammatory breast cancer; Inflammatory Breast Cancer (IBC); Inflammatory Breast Cancers; inflammatory breast neoplasm
Parent terms: is a Breast Neoplasms
